Gene list: 20096135-Table1
Species: Homo sapiens
Database: Harmonizome dataset GeneSigDB Published Gene Signatures
Study: PMID:20096135
Link: http://genesigdb.org/genesigdb/signaturedetail.jsp?signatureId=20096135-Table1
Set type: PubMedID
Association: gene-PubMedID associations by PubMedID of publication reporting gene signature
Measurement: association by data aggregation

Genes (18):
EPHA5, FBN2, MFAP4, SALL1, RSPO3, NEFL, MYOZ2, COL4A6, FGF13, NLGN4Y, COL14A1, MME, ITGBL1, S100A4, SPOCK3, MYCT1, COL4A4, FGFR2
